Organism: Drosophila melanogaster
Source: Alliance of Genome Resources curated wild-type expression

Genes expressed here (15):
- Cul2 (Cullin 2): (third instar larval stage, in situ reporter) PMID:21869472
- Cyp4d21 (Cytochrome P450 4d21): (adult stage, in situ reporter) PMID:18716335; (adult stage, immunohistochemistry) PMID:18716335
- dan (distal antenna): (pharate adult stage, in situ reporter) PMID:15162514
- danr (distal antenna-related): (pharate adult stage, in situ reporter) PMID:15162514
- Dll (Distal-less): (third instar larval stage, immunohistochemistry) PMID:17084833; (adult stage, in situ reporter) PMID:9303541
- ds (dachsous): (third instar larval stage, in situ reporter) PMID:7601355
- dsh (dishevelled): (pupal stage P7, in situ reporter) PMID:12019021
- Eaat2 (Excitatory amino acid transporter 2): (adult stage, in situ reporter) PMID:21484805
- for (foraging): (adult stage, in situ reporter) PMID:23284741
- fz (frizzled): (pupal stage P7, in situ reporter) PMID:12019021; (pupal stage P6, in situ reporter) PMID:12019021
- Gr28b (Gustatory receptor 28b): (adult stage, RT-PCR) PMID:23925112; (adult stage, in situ reporter) PMID:18067151
- hth (homothorax): (third instar larval stage, immunohistochemistry) PMID:17084833
- Ir25a (Ionotropic receptor 25a): (adult stage, in situ reporter) PMID:27161501
- Obp56d (Odorant-binding protein 56d): (adult stage, RNA in situ) PMID:27845621
- ss (spineless): (third instar larval stage, in situ reporter) PMID:17084833

Further genes annotated to more specific terms (2):
cato, eys

Structure: arista
Highly specialized, slender sixth segment of the antenna covered in bristle-like outgrowths known as laterals. It extends laterally from the dorsal region of the third segment of the antenna.
Identifier: FBbt:00004519
Synonyms: antennal segment 6
Parent terms: is a segment of antenna
Child terms with annotated genes: aristal sensillum (2)
